Organism: Homo sapiens
Source: Probes & Drugs

Targets (14):
- FFP: biochemical pActivity 4.3
- FTL (ferritin light chain): biochemical pActivity 4.45
- HPGD (15-hydroxyprostaglandin dehydrogenase): biochemical pActivity 5.0
- HTT (huntingtin): biochemical pActivity 4.55
- KMT2A (lysine methyltransferase 2A): biochemical pActivity 4.4
- LMNA (lamin A/C): biochemical pActivity 4.5
- MAPT (microtubule associated protein tau): biochemical pActivity 4.8
- MITF (melanocyte inducing transcription factor): cellular pActivity 5.05
- NPSR1 (neuropeptide S receptor 1): biochemical pActivity 5.0
- NTSR1 (neurotensin receptor 1): biochemical pActivity 5.04
- POLB (DNA polymerase beta): biochemical pActivity 4.65
- PTPN11 (protein tyrosine phosphatase non-receptor type 11): biochemical pActivity 5.8
- RECQL (RecQ like helicase): biochemical pActivity 4.5
- RORC (RAR related orphan receptor C): biochemical pActivity 4.68

Compound: PD226895
